# ankyloglossia

Organism: Mus musculus
Source: Rat Genome Database disease ontology annotations
Evidence codes: IAGP association of genotype and phenotype; ISO sequence orthology

A tongue disease characterized by an unusually short, thick lingual frenulum, a membrane connecting the underside of the tongue to the floor of the mouth.

Genes annotated directly (10):
- Col3a1 (collagen, type III, alpha 1): ISO from ClinVar PMID:25741868
- Crebbp (CREB binding protein): ISO from ClinVar PMID:25741868
- Lgr5 (leucine rich repeat containing G protein coupled receptor 5): IAGP from MouseDO
- Med12 (mediator complex subunit 12): ISO from ClinVar PMID:25741868
- mt-Tl1 (tRNA leucine 1, mitochondrial): ISO from ClinVar PMID:10799437
- Myh9 (myosin, heavy polypeptide 9, non-muscle): ISO from ClinVar PMID:25741868
- Obsl1 (obscurin-like 1): ISO from ClinVar PMID:25741868
- Phactr1 (phosphatase and actin regulator 1): ISO from ClinVar PMID:25741868
- Smpd4 (sphingomyelin phosphodiesterase 4): ISO from ClinVar PMID:25741868
- Tmem161b (transmembrane protein 161B): ISO from ClinVar PMID:36669111

Genes annotated directly: ISO from ClinVar (7):
- Las1l (LAS1-like (S. cerevisiae))
- Snrnp200 (small nuclear ribonucleoprotein 200 (U5))
- Ddx3x (DEAD box helicase 3, X-linked)
- Trio (triple functional domain (PTPRF interacting))
- Setd5 (SET domain containing 5)
- Sptan1 (spectrin alpha, non-erythrocytic 1)
- Brpf1 (bromodomain and PHD finger containing, 1)

Identifier: DOID:0060604
Synonyms: Ankyloglossias; partial ankyloglossia; partial ankyloglossias; tongue tie; tongue ties
Parent terms: is a tongue disease
